Lymphatic endothelial cells, Heart
Homo sapiens, ScType database

Tissue: Heart

Expressed markers (15):
PGM5-AS1 TBX1 RP11-341G23.4 ADGRG3 STAB2 LINC00636 TSPEAR CCL21 ABCA4 HOXD9 TFF3 HOXD10 RP11-451M19.3 ACKR5 HOXD4
